Gene set: L-Serine
Species: Homo sapiens
Database: Harmonizome dataset DrugBank Drug Targets
Description: The L-enantiomer of serine. (Chemical Entities of Biological Interest Ontology, CHEBI_17115)
Link: http://www.drugbank.ca/drugs/DB00133
Set type: drug
Association: protein-drug associations by manual literature curation
Measurement: association by literature curation

Genes (8):
SPTLC2, AGXT, SLC16A10, SDS, SPTLC1, SARS1, SRR, CBS
